Organism: Homo sapiens
Source: Human Protein Atlas (part 2 of 2)

Genes, continued:
- NCLN: (group enriched, 153032450.5 Intensity)
- NCSTN: (cell type enhanced, 47750185.8 Intensity)
- NDST1: (cell type enhanced, 2080566.5 Intensity)
- NENF: (cell type enhanced, 54358212.6 Intensity)
- NEU1: (cell type enhanced, 2199932.0 Intensity)
- NHLRC3: (cell type enhanced, 3658797.6 Intensity)
- NLRP8: (cell type enhanced, 177176.7 Intensity)
- NOCT: (cell type enhanced, 38167.3 Intensity)
- NOD1: (cell type enhanced, 1713294.8 Intensity)
- NOMO1: (cell type enhanced, 6371409.6 Intensity)
- NOTCH4: (group enriched, 9788.5 Intensity)
- NOX5: (cell type enriched, 77032.4 Intensity)
- NPC1L1: (cell type enriched, 308140.5 Intensity)
- NPDC1 (neural proliferation, differentiation and control 1): (cell type enhanced, 1411441.4 Intensity)
- NPPB: (cell type enriched, 127274.8 Intensity)
- NPTX2: (cell type enriched, 50193582.9 Intensity)
- NR0B1: (cell type enriched, 3727.1 Intensity)
- NR2F2: (cell type enhanced, 428022.1 Intensity)
- NSUN3 (NOP2/Sun RNA methyltransferase 3): (group enriched, 115235.9 Intensity)
- NUCB2: (group enriched, 287805773.5 Intensity)
- NUDT15: (cell type enhanced, 275798.4 Intensity)
- OLFM2: (group enriched, 1714680.1 Intensity)
- OR4C11: (group enriched, 213530.6 Intensity)
- OSGIN2: (cell type enriched, 47000.6 Intensity)
- OSTC: (cell type enhanced, 3282126.2 Intensity)
- P2RX4: (cell type enhanced, 1773761.4 Intensity)
- P3H3: (group enriched, 2114566.7 Intensity)
- P4HA2: (cell type enhanced, 4635752.7 Intensity)
- P4HB: (cell type enhanced, 4462404683.7 Intensity)
- P4HTM (prolyl 4-hydroxylase, transmembrane): (cell type enhanced, 2500799.3 Intensity)
- PAM: (cell type enriched, 28761734.4 Intensity)
- PAPPA2: (cell type enriched, 201612.4 Intensity)
- PAX6 (paired box 6): (cell type enriched, 796322.1 Intensity)
- PBX3: (cell type enriched, 146581.4 Intensity)
- PCDHA4: (cell type enriched, 67163.5 Intensity)
- PCDHB11: (cell type enriched, 174604.6 Intensity)
- PCDHB16: (group enriched, 126111.9 Intensity)
- PCDHB5: (cell type enriched, 768595.4 Intensity)
- PCDHGA2: (cell type enriched, 75034.5 Intensity)
- PCMTD1 (protein-L-isoaspartate (D-aspartate) O-methyltransferase domain containing 1): (group enriched, 617380.3 Intensity)
- PCNX1: (group enriched, 2551573.6 Intensity)
- PCSK1: (cell type enriched, 83485314.9 Intensity)
- PCSK1N: (cell type enhanced, 64641243.2 Intensity)
- PCSK2: (group enriched, 11727438.0 Intensity)
- PCSK9: (group enriched, 24805.4 Intensity)
- PCYOX1L: (cell type enhanced, 62710673.4 Intensity)
- PDE3B: (group enriched, 1255649.7 Intensity)
- PDIA2: (group enriched, 2320592204.6 Intensity)
- PDIA3: (cell type enhanced, 2014287344.5 Intensity)
- PDIA4: (group enriched, 1490355316.3 Intensity)
- PDIA6: (group enriched, 1364256129.4 Intensity)
- PDK4: (cell type enhanced, 249783.8 Intensity)
- PDP2: (group enriched, 1270747.2 Intensity)
- PDX1: (cell type enriched, 700968.2 Intensity)
- PELI2: (cell type enhanced, 310430.8 Intensity)
- PEX13: (group enriched, 196129.2 Intensity)
- PFKFB2: (cell type enhanced, 66656316.6 Intensity)
- PGAP1: (cell type enhanced, 8548822.7 Intensity)
- PGGHG: (group enriched, 16708.6 Intensity)
- PGM3: (cell type enhanced, 84233694.4 Intensity)
- PIGB: (group enriched, 112108.1 Intensity)
- PIGG: (cell type enhanced, 1033424.8 Intensity)
- PIGX: (group enriched, 123393.9 Intensity)
- PLA2G1B: (group enriched, 11484032.4 Intensity)
- PLA2G2F: (group enriched, 66002.5 Intensity)
- PLBD2 (phospholipase B domain containing 2): (cell type enhanced, 4894106.1 Intensity)
- PLCXD3: (cell type enhanced, 5747227.4 Intensity)
- PLEKHJ1: (cell type enhanced, 248584.6 Intensity)
- PLPP1: (group enriched, 555964.9 Intensity)
- PLPP2: (cell type enhanced, 1340438.2 Intensity)
- PLPP5: (group enriched, 700939.1 Intensity)
- PLTP: (cell type enhanced, 4599988.0 Intensity)
- PLXNA3 (plexin A3): (cell type enhanced, 809913.6 Intensity)
- PNLIP: (group enriched, 3187550391.6 Intensity)
- PNLIPRP1 (pancreatic lipase related protein 1): (group enriched, 143879586.3 Intensity)
- PODXL2: (group enriched, 177536.5 Intensity)
- POFUT1: (cell type enhanced, 13604900.0 Intensity)
- POMK: (cell type enriched, 1190805.8 Intensity)
- POMT1: (cell type enhanced, 1421663.8 Intensity)
- POMT2: (group enriched, 4178021.0 Intensity)
- PPIB: (cell type enhanced, 867934460.9 Intensity)
- PPM1L: (cell type enhanced, 17435345.3 Intensity)
- PPT1: (group enriched, 41595755.2 Intensity)
- PPT2: (cell type enriched, 20676.8 Intensity)
- PPY: (cell type enriched, 923472.5 Intensity)
- PRAMEF20: (cell type enriched, 33000.1 Intensity)
- PRDX4: (group enriched, 1208261594.2 Intensity)
- PRMT2IP: (group enriched, 466632.0 Intensity)
- PROM1: (cell type enhanced, 151081.8 Intensity)
- PRPH: (cell type enhanced, 5836669.2 Intensity)
- PRRT1B: (group enriched, 111261.9 Intensity)
- PRSS1: (group enriched, 353327206.7 Intensity)
- PRSS2: (group enriched, 577169842.1 Intensity)
- PRSS3: (group enriched, 96885739.7 Intensity)
- PSMB3: (cell type enhanced, 78270813.1 Intensity)
- PTP4A1: (cell type enhanced, 341286.1 Intensity)
- PTPRN: (cell type enhanced, 45829379.4 Intensity)
- PTPRN2: (cell type enhanced, 6167050.6 Intensity)
- PYCR1: (group enriched, 30905324.6 Intensity)
- PYCR2: (group enriched, 8498283.8 Intensity)
- QPCT: (cell type enriched, 5320763.3 Intensity)
- QSOX2: (group enriched, 9480603.1 Intensity)
- RAB26: (cell type enriched, 3903629.5 Intensity)
- RAB36: (group enriched, 580731.2 Intensity)
- RAB3B (RAB3B, member RAS oncogene family): (cell type enhanced, 7848017.9 Intensity)
- RAB3D: (group enriched, 52666660.9 Intensity)
- RADX: (group enriched, 117338.5 Intensity)
- RASA4 (RAS p21 protein activator 4): (group enriched, 31183005.1 Intensity)
- RASGRP1: (group enriched, 255775.1 Intensity)
- RAVER2: (cell type enhanced, 209773.3 Intensity)
- RBM43: (cell type enriched, 291905.1 Intensity)
- RBP4: (cell type enhanced, 100446707.3 Intensity)
- RBSN: (cell type enhanced, 6748826.3 Intensity)
- RCCD1: (group enriched, 6464050.8 Intensity)
- REG1A: (group enriched, 394846933.5 Intensity)
- REG1B: (group enriched, 311769.5 Intensity)
- RHOJ: (cell type enriched, 112686.3 Intensity)
- RNF128: (group enriched, 37672.3 Intensity)
- RNF149 (ring finger protein 149): (cell type enhanced, 42960.6 Intensity)
- RNF2: (cell type enhanced, 3171922.0 Intensity)
- RPH3AL: (cell type enriched, 7108392.7 Intensity)
- RPIA: (cell type enhanced, 15167473.7 Intensity)
- RPL10: (group enriched, 101768827.0 Intensity)
- RPL10A: (group enriched, 679028652.1 Intensity)
- RPL11: (group enriched, 174914719.0 Intensity)
- RPL12 (ribosomal protein L12): (cell type enhanced, 332514926.3 Intensity)
- RPL13: (cell type enhanced, 804901596.4 Intensity)
- RPL13A: (group enriched, 247437659.4 Intensity)
- RPL15: (group enriched, 550198410.4 Intensity)
- RPL17: (group enriched, 75402716.5 Intensity)
- RPL18: (group enriched, 566360357.5 Intensity)
- RPL18A: (group enriched, 109629163.0 Intensity)
- RPL19: (cell type enhanced, 44328720.5 Intensity)
- RPL21: (group enriched, 105367905.6 Intensity)
- RPL22: (cell type enhanced, 217965859.6 Intensity)
- RPL23: (group enriched, 115370215.3 Intensity)
- RPL23A: (cell type enhanced, 387776816.6 Intensity)
- RPL26: (cell type enhanced, 228086523.6 Intensity)
- RPL27: (cell type enhanced, 134913381.1 Intensity)
- RPL27A: (cell type enhanced, 361766300.1 Intensity)
- RPL3 (ribosomal protein L3): (group enriched, 351170640.7 Intensity)
- RPL30 (ribosomal protein L30): (cell type enriched, 298588340.7 Intensity)
- RPL32: (group enriched, 105214975.9 Intensity)
- RPL34: (group enriched, 207262139.1 Intensity)
- RPL35: (cell type enhanced, 127901366.6 Intensity)
- RPL35A: (group enriched, 52161601.9 Intensity)
- RPL36AL: (cell type enhanced, 40594011.2 Intensity)
- RPL37A: (group enriched, 20625853.7 Intensity)
- RPL38: (cell type enhanced, 133603695.0 Intensity)
- RPL3L: (group enriched, 57014849.4 Intensity)
- RPL4: (group enriched, 801124327.5 Intensity)
- RPL5: (group enriched, 250843588.9 Intensity)
- RPL6: (cell type enhanced, 720635789.7 Intensity)
- RPL7: (group enriched, 563266774.5 Intensity)
- RPL8: (group enriched, 581336946.3 Intensity)
- RPL9: (group enriched, 258595414.9 Intensity)
- RPLP0: (cell type enhanced, 371604635.1 Intensity)
- RPN1 (ribophorin I): (cell type enhanced, 929597854.9 Intensity)
- RPN2 (ribophorin II): (group enriched, 610141386.8 Intensity)
- RPS13 (ribosomal protein S13): (cell type enhanced, 430718037.1 Intensity)
- RPS14 (ribosomal protein S14): (group enriched, 343801654.9 Intensity)
- RPS15: (group enriched, 45348432.8 Intensity)
- RPS15A: (group enriched, 370971227.6 Intensity)
- RPS16: (group enriched, 813880217.3 Intensity)
- RPS18: (group enriched, 618683886.1 Intensity)
- RPS19: (group enriched, 516468248.8 Intensity)
- RPS2: (group enriched, 367988825.8 Intensity)
- RPS20: (cell type enhanced, 367859839.4 Intensity)
- RPS21: (cell type enhanced, 52019094.9 Intensity)
- RPS24: (cell type enhanced, 36522742.9 Intensity)
- RPS26: (cell type enhanced, 136499.9 Intensity)
- RPS27: (cell type enhanced, 69503197.0 Intensity)
- RPS27L: (group enriched, 65726594.7 Intensity)
- RPS28: (cell type enhanced, 129567637.9 Intensity)
- RPS29: (group enriched, 9395743.3 Intensity)
- RPS3: (group enriched, 899221960.8 Intensity)
- RPS3A: (cell type enhanced, 268427534.2 Intensity)
- RPS4X: (cell type enhanced, 1012477771.7 Intensity)
- RPS5: (cell type enhanced, 209349571.3 Intensity)
- RPS7: (cell type enhanced, 279274518.7 Intensity)
- RPS9: (cell type enhanced, 1011616691.6 Intensity)
- RPSA: (cell type enhanced, 974240225.4 Intensity)
- RTBDN (retbindin): (cell type enriched, 14981.0 Intensity)
- RXYLT1: (cell type enhanced, 114228.8 Intensity)
- SACK1F: (group enriched, 1460396.9 Intensity)
- SAR1B: (group enriched, 5681338.1 Intensity)
- SARAF: (cell type enhanced, 2242425.4 Intensity)
- SARDH: (group enriched, 185858701.4 Intensity)
- SARM1: (cell type enhanced, 8039841.0 Intensity)
- SCAP: (cell type enhanced, 2430329.7 Intensity)
- SCARB2: (cell type enhanced, 113417567.5 Intensity)
- SCG2 (secretogranin II): (group enriched, 34591373.2 Intensity)
- SCG3: (cell type enriched, 45402230.3 Intensity)
- SCG5: (cell type enriched, 66262491.6 Intensity)
- SCGN (secretagogin, EF-hand calcium binding protein): (cell type enriched, 509154178.2 Intensity)
- SCLY (selenocysteine lyase): (cell type enhanced, 35865283.9 Intensity)
- SCN7A: (group enriched, 1757326.6 Intensity)
- SDF2L1: (group enriched, 20344867.6 Intensity)
- SEC11C: (group enriched, 56743838.0 Intensity)
- SEC23B: (group enriched, 42892572.1 Intensity)
- SEC24D: (group enriched, 19133728.0 Intensity)
- SEC61A1: (group enriched, 120615195.8 Intensity)
- SEL1L: (group enriched, 50637332.1 Intensity)
- SEL1L3: (group enriched, 102444.0 Intensity)
- SELENOT: (cell type enhanced, 3751260.0 Intensity)
- SEMA3E: (cell type enriched, 237414.7 Intensity)
- SEMA5A: (group enriched, 606061.7 Intensity)
- SERPINB6: (cell type enhanced, 181527648.0 Intensity)
- SERPINI2: (group enriched, 85172664.0 Intensity)
- SEZ6L2: (cell type enhanced, 7864218.1 Intensity)
- SGSM1: (group enriched, 3641222.0 Intensity)
- SGSM3: (group enriched, 12679265.8 Intensity)
- SHISAL2B: (cell type enriched, 190260.7 Intensity)
- SHROOM1: (group enriched, 219449.4 Intensity)
- SIDT1: (group enriched, 308169.2 Intensity)
- SIDT2 (SID1 transmembrane family member 2): (group enriched, 14705053.1 Intensity)
- SIL1: (cell type enhanced, 4657555.3 Intensity)
- SLC10A3: (cell type enriched, 142175.1 Intensity)
- SLC12A4: (cell type enhanced, 2145669.9 Intensity)
- SLC12A8: (group enriched, 269964.9 Intensity)
- SLC16A10: (group enriched, 8872129.9 Intensity)
- SLC18A2: (cell type enriched, 278587.1 Intensity)
- SLC25A22: (group enriched, 7084501.5 Intensity)
- SLC25A34: (cell type enriched, 19646.5 Intensity)
- SLC25A45: (group enriched, 599325.5 Intensity)
- SLC25A53: (cell type enriched, 38175.9 Intensity)
- SLC2A13: (cell type enhanced, 3278714.8 Intensity)
- SLC30A8: (cell type enriched, 3309174.9 Intensity)
- SLC33A2 (solute carrier family 33 member 2): (cell type enriched, 625347.3 Intensity)
- SLC35A1: (cell type enhanced, 1141040.5 Intensity)
- SLC35G2 (solute carrier family 35 member G2): (cell type enriched, 51812.3 Intensity)
- SLC35H1: (cell type enhanced, 1211425.8 Intensity)
- SLC38A10: (cell type enhanced, 10564796.5 Intensity)
- SLC38A12: (group enriched, 543964.8 Intensity)
- SLC38A5: (group enriched, 2922017.8 Intensity)
- SLC39A10: (group enriched, 1385606.4 Intensity)
- SLC39A14: (group enriched, 11422613.3 Intensity)
- SLC39A6: (cell type enhanced, 1231150.8 Intensity)
- SLC3A2: (group enriched, 147349898.6 Intensity)
- SLC41A1: (cell type enriched, 65697.5 Intensity)
- SLC41A2: (group enriched, 86384.9 Intensity)
- SLC66A2: (group enriched, 123845.1 Intensity)
- SLC7A2 (solute carrier family 7 member 2): (cell type enriched, 2435982.2 Intensity)
- SLC7A8: (group enriched, 6205914.3 Intensity)
- SLC9A6: (group enriched, 1654625.6 Intensity)
- SLC9D1: (cell type enhanced, 807370.8 Intensity)
- SLCO2A1: (group enriched, 1992266.2 Intensity)
- SLIT1: (group enriched, 8439309.3 Intensity)
- SMIM15: (group enriched, 326347.2 Intensity)
- SMPD1: (group enriched, 2635808.8 Intensity)
- SMPD2: (cell type enhanced, 3546375.7 Intensity)
- SMPDL3B: (group enriched, 26427838.9 Intensity)
- SNRK: (group enriched, 520726.0 Intensity)
- SORL1: (cell type enhanced, 59212325.7 Intensity)
- SPCS3: (group enriched, 32472566.2 Intensity)
- SPESP1-NOX5: (cell type enriched, 77032.4 Intensity)
- SPINT2: (cell type enhanced, 912341.1 Intensity)
- SPRY1: (group enriched, 48029.2 Intensity)
- SPTBN4: (cell type enhanced, 25465426.8 Intensity)
- SRM: (group enriched, 64163304.1 Intensity)
- SRPRA: (group enriched, 82885056.2 Intensity)
- SRPRB: (group enriched, 64398256.7 Intensity)
- SSBP4 (single stranded DNA binding protein 4): (group enriched, 232692.4 Intensity)
- SSR1: (group enriched, 236186505.0 Intensity)
- SSR4 (signal sequence receptor subunit 4): (group enriched, 534866021.8 Intensity)
- SST: (cell type enriched, 25526362.4 Intensity)
- SSTR2: (group enriched, 149158.5 Intensity)
- ST6GALNAC4: (group enriched, 186582.3 Intensity)
- ST6GALNAC5: (cell type enriched, 10522.6 Intensity)
- STARD6: (cell type enriched, 62453.2 Intensity)
- STEAP2 (STEAP2 metalloreductase): (cell type enhanced, 6235847.8 Intensity)
- STEAP4: (cell type enhanced, 3125085.3 Intensity)
- STK33: (cell type enhanced, 2484977.5 Intensity)
- STOML2: (cell type enhanced, 208366179.9 Intensity)
- STT3A: (group enriched, 213362935.8 Intensity)
- STXBP5: (group enriched, 18643501.1 Intensity)
- SURF4: (cell type enhanced, 27930401.5 Intensity)
- SYBU: (cell type enhanced, 2260681.4 Intensity)
- SYCN: (group enriched, 351066356.9 Intensity)
- SYT13: (cell type enriched, 3637985.9 Intensity)
- SYT17: (cell type enhanced, 2803494.6 Intensity)
- SYT5: (group enriched, 11424352.5 Intensity)
- SYT7: (group enriched, 37469263.6 Intensity)
- SYTL4: (cell type enhanced, 2714828.2 Intensity)
- SYTL5: (cell type enhanced, 843623.6 Intensity)
- TAF6: (cell type enhanced, 7107699.3 Intensity)
- TARS1: (group enriched, 217555372.3 Intensity)
- TATDN1 (TatD DNase domain containing 1): (cell type enhanced, 11868688.0 Intensity)
- TATDN2 (TatD DNase domain containing 2): (group enriched, 303709.3 Intensity)
- TBC1D30: (group enriched, 100415.6 Intensity)
- TBL2: (group enriched, 26106896.0 Intensity)
- TC2N: (cell type enhanced, 1294466.5 Intensity)
- TCN2: (cell type enhanced, 334066.4 Intensity)
- TCTN2: (cell type enhanced, 5078803.1 Intensity)
- TELO2: (cell type enhanced, 1943611.8 Intensity)
- TENT5A: (group enriched, 165061.5 Intensity)
- TENT5C (terminal nucleotidyltransferase 5C): (cell type enhanced, 1051331.1 Intensity)
- TESK1: (cell type enhanced, 498334.1 Intensity)
- TEX264: (cell type enhanced, 16881651.0 Intensity)
- TFG: (cell type enhanced, 38245728.3 Intensity)
- TIMM10B: (cell type enhanced, 664545.3 Intensity)
- TIMM17B: (cell type enriched, 1137471.3 Intensity)
- TIMP1: (cell type enhanced, 686246.4 Intensity)
- TIMP2: (cell type enhanced, 1765885.8 Intensity)
- TJAP1: (cell type enhanced, 3749866.8 Intensity)
- TLCD1: (group enriched, 4191.2 Intensity)
- TM9SF1: (cell type enhanced, 11619920.4 Intensity)
- TM9SF3: (cell type enhanced, 57074432.0 Intensity)
- TM9SF4: (cell type enhanced, 35639657.9 Intensity)
- TMED1 (transmembrane p24 trafficking protein 1): (cell type enhanced, 20675731.6 Intensity)
- TMED10: (cell type enhanced, 384985056.8 Intensity)
- TMED2: (group enriched, 55653636.7 Intensity)
- TMED3: (cell type enhanced, 9038599.5 Intensity)
- TMED4: (cell type enhanced, 128487095.5 Intensity)
- TMED5: (cell type enhanced, 47948511.0 Intensity)
- TMED6: (group enriched, 4338103.5 Intensity)
- TMED7: (group enriched, 88962277.6 Intensity)
- TMEM119: (cell type enhanced, 429592.2 Intensity)
- TMEM132B (transmembrane protein 132B): (cell type enhanced, 1724782.4 Intensity)
- TMEM147: (cell type enriched, 283961.4 Intensity)
- TMEM168: (cell type enhanced, 731072.0 Intensity)
- TMEM175 (transmembrane protein 175): (cell type enriched, 2632.1 Intensity)
- TMEM200A: (group enriched, 228673.8 Intensity)
- TMEM208: (group enriched, 345636.9 Intensity)
- TMEM254: (cell type enhanced, 341488.9 Intensity)
- TMEM259: (cell type enhanced, 232650.4 Intensity)
- TMEM263: (cell type enhanced, 3628019.8 Intensity)
- TMEM59: (cell type enriched, 13062.5 Intensity)
- TMEM63C: (cell type enhanced, 3211663.2 Intensity)
- TMEM88: (group enriched, 202032.5 Intensity)
- TMTC2: (group enriched, 271135.8 Intensity)
- TMTC4: (group enriched, 751109.6 Intensity)
- TOB1: (cell type enriched, 186552.6 Intensity)
- TOMM40: (cell type enhanced, 39088483.2 Intensity)
- TOR1B: (cell type enhanced, 1356234.3 Intensity)
- TPP1 (tripeptidyl peptidase 1): (cell type enhanced, 15419095.7 Intensity)
- TPST1: (cell type enhanced, 201278.2 Intensity)
- TPST2 (tyrosylprotein sulfotransferase 2): (group enriched, 18420955.3 Intensity)
- TRBV10-2: (cell type enriched, 308885.2 Intensity)
- TRPC4AP (transient receptor potential cation channel subfamily C member 4 associated protein): (cell type enhanced, 251242.4 Intensity)
- TSPAN3 (tetraspanin 3): (group enriched, 13105452.5 Intensity)
- TSPAN6: (cell type enhanced, 603101.4 Intensity)
- TSPAN7: (group enriched, 623361.1 Intensity)
- TSPAN8: (cell type enhanced, 8724643.5 Intensity)
- TTC21A: (cell type enhanced, 1739933.2 Intensity)
- TTC38 (tetratricopeptide repeat domain 38): (group enriched, 20149179.3 Intensity)
- TTC8: (cell type enhanced, 466191.3 Intensity)
- TTR: (cell type enhanced, 329214248.1 Intensity)
- TUSC3: (group enriched, 4573155.5 Intensity)
- TXNDC11: (cell type enhanced, 1343255.9 Intensity)
- TXNL4A: (cell type enhanced, 1830535.2 Intensity)
- TYW1: (group enriched, 545343.3 Intensity)
- UBAC2: (cell type enhanced, 4923230.2 Intensity)
- UBIAD1 (UbiA prenyltransferase domain containing 1): (group enriched, 58867.1 Intensity)
- UCN: (cell type enriched, 7005.9 Intensity)
- UGGT1: (cell type enhanced, 338665453.3 Intensity)
- UNC5B: (cell type enhanced, 689185.6 Intensity)
- UNC79: (group enriched, 12165571.3 Intensity)
- USP25: (group enriched, 1705597.3 Intensity)
- UST: (group enriched, 448029.7 Intensity)
- VAT1: (cell type enhanced, 262054169.7 Intensity)
- VAT1L: (group enriched, 7178946.9 Intensity)
- VGF: (group enriched, 12084414.3 Intensity)
- VIP: (cell type enriched, 819431.8 Intensity)
- VWA5B2: (cell type enriched, 13163736.5 Intensity)
- VWDE: (cell type enriched, 97494.2 Intensity)
- WDR90: (group enriched, 3731782.3 Intensity)
- WSCD2: (cell type enriched, 5183.2 Intensity)
- XPNPEP1: (group enriched, 150951984.3 Intensity)
- YARS1: (cell type enhanced, 155421610.8 Intensity)
- YIF1A: (cell type enhanced, 817180.8 Intensity)
- ZDHHC17: (group enriched, 3235111.8 Intensity)
- ZDHHC20: (cell type enhanced, 478089.5 Intensity)
- ZG16: (cell type enhanced, 595080.0 Intensity)
- ZMPSTE24: (cell type enhanced, 19812301.0 Intensity)
- ZNF287: (cell type enriched, 192228.8 Intensity)
- ZNF438: (cell type enriched, 10039.7 Intensity)
- ZNF493: (cell type enriched, 114795.6 Intensity)
- ZNF519: (cell type enriched, 42488.1 Intensity)

Gene class: Elevated expression in Pancreatic islets (cell type (protein))
